Relations of Homo sapiens PRELID2 in MSigDB transcription factor motif sets, through Pathway Commons

PRELID2 has its expression controlled by STAT5A.